Disease: focal segmental glomerulosclerosis 3
Species: Mus musculus
Database: Alliance of Genome Resources disease annotations
Description: A focal segmental glomerulosclerosis that has material basis in loss of function mutation in the CD2AP gene on chromosome 6p12.3.
Identifier: DOID:0112245
Synonyms: CD2AP-related condition; FSGS3
Parent terms: is a autosomal genetic disease; is a focal segmental glomerulosclerosis
Evidence codes: IEA electronic annotation; TAS traceable author statement

Associated genes (1):
- Cd2ap (CD2-associated protein): implicated, TAS (Cd2ap<em1Irgu>) PMID:30612599 | implicated via orthology, IEA based on CD2AP (Hsa)
